Organism: Homo sapiens
Source: Alliance of Genome Resources disease annotations
Evidence codes: IEA electronic annotation; IEP expression pattern

Associated genes (8):
- CCL2 (C-C motif chemokine ligand 2): marker, IEP PMID:20618689
- MUC1 (mucin 1, cell surface associated): marker, IEP PMID:9617869
- CSF2 (colony stimulating factor 2): marker via orthology, IEA based on Csf2 (Rno)
- C3 (complement C3): marker via orthology, IEA based on C3 (Rno)
- HLA-DQB1 (major histocompatibility complex, class II, DQ beta 1): marker via orthology, IEA based on RT1-Bb (Rno)
- NOS2 (nitric oxide synthase 2): marker via orthology, IEA based on Nos2 (Rno)
- HLA-DQB2 (major histocompatibility complex, class II, DQ beta 2): marker via orthology, IEA based on RT1-Bb (Rno)
- AZIN1 (antizyme inhibitor 1): marker via orthology, IEA based on Azin1 (Rno)

Disease: pneumocystosis
An opportunistic mycosis that is located in lungs, but can also occur in eyes, ears, skin, thyroid, pituitary, palate, parathyroid, esophagus, pleura, heart, liver, spleen, small intestine, adrenals, kidneys, bone marrow, and lymph nodes, has material basis in Pneumocystis jirovecii that effects interstitial and alveolar tissues and has symptom nonproductive cough, has symptom shortness of breath, and has symptom fever.
Identifier: DOID:11339
Synonyms: Pneumocystis carinii Pneumonia; Pneumocystis jirovecii pneumonia; Pneumocystis pneumonia; Pneumocystis Pneumonias; Pneumocystoses; Pneumocystosis pneumonia
Parent terms: is a opportunistic mycosis; is a pneumonia; is a Fungal Lung Diseases; is a Pneumocystis Infections
